thiamine phosphate phosphatase activity
Candidozyma auris, Gene Ontology annotations

Catalysis of the reaction: thiamine phosphate + H2O = thiamine + phosphate.

Identifier: GO:0042131
Synonyms: thiamin monophosphate phosphatase; thiamin phosphate phosphatase activity; ThMPase
Parent terms: is a phosphatase activity
Aspect: molecular function
Evidence codes: IEA electronic annotation

Genes annotated directly (1):
- B9J08_001489: enables, IEA
